Human papillomavirus type 131 E7 (gene: E7)
Homo sapiens, Enrichr library Virus-Host PPI P-HIPSTer 2020

Set type: human proteins that interact, or are predicted to interact, with a virus or viral protein
Resource: http://phipster.org/

Genes (18):
ARHGEF4, BRCA1, CDK2, CSNK2A1, EGFR, ELAVL1, ESR1, EZR, FN1, GSK3B, MSN, RAD23B, SQSTM1, SRC, SUMO1, SUMO2, UBD, VARS1
